# spermatogenic failure 59

Organism: Rattus norvegicus
Source: Rat Genome Database disease ontology annotations
Evidence codes: ISO sequence orthology

A spermatogenic failure that is characterized by male infertility due to nonobstructive azoospermia that has material basis in homozygous or compound heterozygous mutation in the TERB2 gene on chromosome 15q21.1.

Genes annotated directly (1):
- Terb2 (telomere repeat binding bouquet formation protein 2): ISO from ClinVar; ISO from OMIM

Identifier: DOID:0112357
Synonyms: SPGF59
Parent terms: is a autosomal recessive disease; is a spermatogenic failure; is a azoospermia
